PMC5997284-NIHMS973253-supplement-4.xlsx-Sheet1-Overlap Of E2F1 MYB2L And CIN100 E2F1
Homo sapiens, Enrichr library Rummagene transcription factors

Study: PMC5997284
Set type: gene sets mined from supplementary tables of open-access papers
Resource: https://rummagene.com/

Genes (34):
CDK1, NUF2, CENPW, NEK2, PIMREG, RACGAP1, DEPDC1, AURKB, PLK1, KIF20A, NDC80, UBE2T, HJURP, CENPO, CCNB2, PRC1, ESPL1, SPC25, CENPA, ATAD2, CDC25C, KIF2C, RAD51AP1, SLC7A5, STIL,
TICRR, UBE2C, UBE2S, TPX2, CCNA2, TRIP13, KIF14, ATAD5, EXO1
